Organism: Canis lupus familiaris
Source: Gene Ontology annotations
Aspect: biological process
Evidence codes: IEA electronic annotation

Genes annotated directly (2):
- NOTCH2 (notch receptor 2): involved in, IEA
- BMP4 (bone morphogenetic protein 4): involved in, IEA

Further genes annotated to more specific terms (3):
- TCF21 (transcription factor 21)
- PDGFRA (platelet derived growth factor receptor alpha)
- PDGFRB (platelet derived growth factor receptor beta)

GO term: glomerular capillary formation
The process that gives rise to a glomerular capillary. This process pertains to the initial formation of a structure from unspecified parts.
Identifier: GO:0072104
Parent terms: is a angiogenesis; part of glomerulus vasculature morphogenesis
Child terms with annotated genes: metanephric glomerular capillary formation (3)
